negative regulation of interleukin-1 production
Homo sapiens, Gene Ontology annotations

Any process that stops, prevents, or reduces the frequency, rate, or extent of interleukin-1 production.

Identifier: GO:0032692
Synonyms: down regulation of interleukin-1 production; down-regulation of interleukin-1 production; downregulation of interleukin-1 production; negative regulation of IL-1 production
Parent terms: is a negative regulation of cytokine production; is a regulation of interleukin-1 production
Regulates: negatively regulates interleukin-1 production
Child terms with annotated genes: negative regulation of interleukin-1 alpha production (7); negative regulation of interleukin-1 beta production (47)
Aspect: biological process
Evidence codes: IDA direct assay; IEA electronic annotation; ISS sequence or structural similarity; TAS traceable author statement

Genes annotated directly (7):
- NLRP12 (NLR family pyrin domain containing 12): involved in, IDA PMID:16203735
- PML (PML nuclear body scaffold): involved in, IEA
- MT-RNR2 (mitochondrially encoded 16S RNA): involved in, IDA PMID:32923762
- GAS6 (growth arrest specific 6): involved in, IDA (occurs in monocyte; occurs in macrophage) PMID:20103767
- IL10 (interleukin 10): involved in, TAS PMID:19262501
- NR1H4 (nuclear receptor subfamily 1 group H member 4): involved in, IEA
- CEACAM1 (CEA cell adhesion molecule 1): involved in, ISS

Further genes annotated to more specific terms (49):
FFAR4 FFAR1 MIR181D MIR142 MIR98 MIR877 CARD18 IL1B CD33 SERPINB1 MIR766 ARRB2 NLRP7 CARD16 ERRFI1 PYDC2 CPTP MIR488 ZC3H12A CX3CR1 APOA1 MIR708 IL1A GLTPD2 MIR204
CARD17P IGF1 TREM2 TNFAIP3 MIR181A2 IL1R2 IL1RAP MIR181C MIR101-1 RAD21 GSTP1 GHRL MIR920 CX3CL1 MIR132 GIT1 NLRP3 GHSR CARD8 ELF4 LILRB4 MIR195 MEFV MIR27B
